C5orf30
Homo sapiens, miEAA, NPInter mature

microRNAs (72):
- hsa-miR-106a-3p
- hsa-miR-1202
- hsa-miR-124-3p
- hsa-miR-125a-3p
- hsa-miR-1298-5p
- hsa-miR-1305
- hsa-miR-130a-3p
- hsa-miR-130b-3p
- hsa-miR-144-3p
- hsa-miR-148a-3p
- hsa-miR-148b-3p
- hsa-miR-152-3p
- hsa-miR-1537-3p
- hsa-miR-15b-3p
- hsa-miR-16-1-3p
- hsa-miR-1825
- hsa-miR-186-3p
- hsa-miR-1915-3p
- hsa-miR-196a-3p
- hsa-miR-199a-3p
- hsa-miR-199b-3p
- hsa-miR-2053
- hsa-miR-2116-3p
- hsa-miR-22-3p
- hsa-miR-23a-3p
- hsa-miR-23b-3p
- hsa-miR-25-3p
- hsa-miR-26b-3p
- hsa-miR-301a-3p
- hsa-miR-301b-3p
- hsa-miR-3065-3p
- hsa-miR-3127-5p
- hsa-miR-3160-3p
- hsa-miR-3180-3p
- hsa-miR-32-3p
- hsa-miR-335-3p
- hsa-miR-337-3p
- hsa-miR-363-3p
- hsa-miR-367-3p
- hsa-miR-373-3p
- hsa-miR-4272
- hsa-miR-4273
- hsa-miR-4295
- hsa-miR-4326
- hsa-miR-454-3p
- hsa-miR-485-3p
- hsa-miR-489-3p
- hsa-miR-497-3p
- hsa-miR-498-5p
- hsa-miR-500a-3p
- hsa-miR-501-3p
- hsa-miR-519a-3p
- hsa-miR-519b-3p
- hsa-miR-519c-3p
- hsa-miR-532-3p
- hsa-miR-548a-3p
- hsa-miR-548c-3p
- hsa-miR-548e-3p
- hsa-miR-548f-3p
- hsa-miR-548m
- hsa-miR-552-3p
- hsa-miR-558
- hsa-miR-590-3p
- hsa-miR-607
- hsa-miR-616-3p
- hsa-miR-633
- hsa-miR-664a-3p
- hsa-miR-7-1-3p
- hsa-miR-7-2-3p
- hsa-miR-764
- hsa-miR-92a-1-5p
- hsa-miR-92b-3p
